# histidyl-tRNA aminoacylation

Organism: Saccharomyces cerevisiae S288C
Source: Gene Ontology annotations
Aspect: biological process
Evidence codes: IBA biological aspect of ancestor; IDA direct assay; IEA electronic annotation; IMP mutant phenotype

The process of coupling histidine to histidyl-tRNA, catalyzed by histidyl-tRNA synthetase. The histidyl-tRNA synthetase is a class-II synthetase. The activated amino acid is transferred to the 3''-OH group of a histidine-accetping tRNA.

Genes annotated directly (1):
- HTS1 (histidine--tRNA ligase): involved in, IMP PMID:1459448; IDA PMID:16741232; IDA PMID:9724720; IEA; 1 more

Identifier: GO:0006427
Parent terms: is a tRNA aminoacylation for protein translation
